IL1RN
Homo sapiens, miEAA, NPInter mature

microRNAs (43):
hsa-miR-548k hsa-miR-4329 hsa-miR-1205 hsa-miR-1289 hsa-miR-629-3p hsa-miR-514a-3p hsa-miR-505-3p hsa-miR-516b-3p hsa-miR-556-3p hsa-miR-620 hsa-miR-515-3p hsa-miR-1270 hsa-miR-573 hsa-miR-490-3p hsa-miR-548u hsa-miR-342-3p hsa-miR-34c-3p hsa-miR-141-3p hsa-miR-3199 hsa-miR-509-3-5p hsa-miR-3116 hsa-miR-519e-3p hsa-miR-492 hsa-miR-548c-3p hsa-miR-198
hsa-miR-105-3p hsa-miR-1286 hsa-miR-122-3p hsa-miR-218-2-3p hsa-miR-580-3p hsa-miR-3158-3p hsa-miR-4309 hsa-miR-3133 hsa-miR-1278 hsa-miR-619-3p hsa-miR-514b-3p hsa-miR-4294 hsa-miR-509-3p hsa-miR-1225-3p hsa-miR-4269 hsa-miR-3198 hsa-miR-4287 hsa-miR-3183
